# response to oxidative stress

Organism: Candida tropicalis MYA-3404
Source: Gene Ontology annotations
Aspect: biological process
Evidence codes: IEA electronic annotation

Any process that results in a change in state or activity of a cell or an organism (in terms of movement, secretion, enzyme production, gene expression, etc.) as a result of oxidative stress, a state often resulting from exposure to high levels of reactive oxygen species, e.g. superoxide anions, hydrogen peroxide (H2O2), and hydroxyl radicals.

Genes annotated directly: acts upstream of or within, IEA (11):
- CAT1 (catalase A)
- CTRG_02427 (cytochrome c peroxidase, mitochondrial precursor)
- CTRG_02435 (cytochrome c peroxidase, mitochondrial precursor)
- CTRG_02946 (glutathione peroxidase)
- CTRG_02947 (glutathione peroxidase)
- CTRG_02948 (glutathione peroxidase)
- CTRG_02980 (glutathione peroxidase)
- CTRG_04829 (pirin family protein)
- GPX3 (Gpx3p)
- SRR1 (Srr1p)
- SVF1 (Svf1p)

Further genes annotated to more specific terms (80):
MED3, MPS1, GCN2, CTRG_05951, PRX1, CTRG_02606, TFP1, ALO1, CTRG_03353, SSK1, HAT1, HSP21, GAL10, RTG3, YFH1, ZCF29, HAP42, CKA2, TRR1, CMK1, GLR1, HOG1, YCP4, PPZ1, GSH2,
RAS1, YDJ1, CTRG_02336, STP2, RAD50, CTRG_01751, OLE1, FDH3, SSU81, MKC1, RFX2, SSK2, CAP1, PHO84, CHK1, RTG1, CTRG_00572, CTRG_02723, GOA1, MDR1, CTA26, CTRG_03375, PEX1, GCN4, MRE11,
SKN7, CIP1, CTRG_02571, PST2, NDT80, SFP1, CMK2, DPB4, AFT2, DDR48, MSN4, HAT2, TPS2, ATG1, YBP1, SOD2, CTRG_00284, RAP1, TRX1, PST1, ARF1, CTRG_01132, RAD52, TTR1, CTRG_03082,
TAC1, CTRG_02226, SAC6, DAL81, MAD2

Identifier: GO:0006979
Parent terms: is a response to stress
Child terms with annotated genes: response to reactive oxygen species (15); cellular response to oxidative stress (84)
